# Monocyte-derived macrophage, Pancreas, Pancreatic Ductal Adenocarcinoma

Organism: Homo sapiens
Source: CellMarker 2.0
Tissue: Pancreas
Condition: Pancreatic Ductal Adenocarcinoma

Marker genes (7):
- CCL2 (C-C motif chemokine ligand 2): experiment (PMID 33627655)
- MARCO (macrophage receptor with collagenous structure): experiment (PMID 33627655)
- CCL3 (C-C motif chemokine ligand 3): experiment (PMID 33627655)
- CD68 (CD68 molecule): experiment (PMID 33627655)
- CD63 (CD63 molecule): experiment (PMID 33627655)
- CXCL8 (C-X-C motif chemokine ligand 8): reported as IL8; experiment (PMID 33627655)
- APOE (apolipoprotein E): experiment (PMID 33627655)

Papers: Sialic acids in pancreatic cancer cells drive tumour-associated macrophage differentiation via the Siglec receptors Siglec-7 and Siglec-9. Nature communications 2021 (PMID 33627655)
